Organism: Gallus gallus
Source: Gene Ontology annotations
Aspect: biological process
Evidence codes: ISS sequence or structural similarity

Genes annotated directly (1):
- RELN (reelin): involved in, ISS

Further genes annotated to more specific terms (6):
- ASCL1 (achaete-scute family bHLH transcription factor 1)
- CHRD (chordin)
- DLL4 (delta like canonical Notch ligand 4)
- FOXN4 (forkhead box N4)
- SHH (sonic hedgehog)
- SMO (smoothened, frizzled class receptor)

GO term: spinal cord patterning
The regionalization process that regulates the coordinated growth and establishes the non-random spatial arrangement of the spinal cord.
Identifier: GO:0021511
Parent terms: is a regionalization; part of spinal cord development
Child terms with annotated genes: spinal cord dorsal/ventral patterning (6)
